Experiment (factor, PMID, method, cell type, species): EGR1 20690147 CHIPSEQ ERYTHROLEUKEMIA HUMAN (part 2 of 2)
Species: Homo sapiens
Database: ChEA3, literature ChIP-seq library
Content: genes bound by the factor in one published ChIP-seq study

Putative targets, continued:
MFN2, MFRP, MFSD2A, MGAT3, MGAT4A, MGAT4B, MGAT4C, MGAT5, MGAT5B, MGLL, MGST3, MIB1, MIB2, MICAL1, MICAL2, MICOS13, MICU1, MIDN, MIER1, MIER2, MIER3, MIF4GD, MIGA2, MINAR1, MINDY4,
MINK1, MIR22HG, MKI67, MKNK1, MKNK2, MKRN1, MLC1, MLEC, MLF2, MLLT1, MLLT10, MLLT6, MLN, MLST8, MLXIP, MLXIPL, MLYCD, MMAB, MMEL1, MMGT1, MMP11, MMP15, MMP17, MMP2, MMP24,
MMP8, MMP9, MMUT, MNT, MNX1, MOAP1, MOB1B, MOB2, MOB3C, MOCOS, MOCS2, MORC2, MORF4L1, MORN1, MORN3, MOSPD2, MOSPD3, MOV10, MOXD1, MPG, MPHOSPH9, MPL, MPO, MPP1, MPP2,
MPP3, MPPED1, MPV17L2, MRAP, MRC2, MRE11, MRGPRE, MRNIP, MROH5, MRPL23, MRPL27, MRPL28, MRPL4, MRPL51, MRPL55, MRPS18A, MRPS2, MRPS23, MRPS24, MRPS30, MRPS33, MRPS6, MS4A13, MSH2, MSH5,
MSI1, MSI2, MSL3, MSLN, MSLNL, MSMO1, MSRA, MSRB1, MT1DP, MTA1, MTCH1, MTCP1, MTDH, MTERF2, MTFR1L, MTHFD1L, MTHFD2L, MTHFR, MTHFSD, MTMR1, MTMR12, MTMR8, MTNR1A, MTPN, MTSS1,
MTSS2, MTX2, MUC1, MUC17, MUC2, MUC4, MUCL3, MVB12A, MVB12B, MVD, MX1, MXD3, MXD4, MXI1, MYADM, MYB, MYBBP1A, MYBL2, MYBPC2, MYBPC3, MYBPH, MYC, MYCBP2, MYCN, MYD88,
MYEOV, MYH11, MYH7B, MYL10, MYL11, MYL2, MYL3, MYL5, MYL6B, MYL7, MYL9, MYLIP, MYO15A, MYO16, MYO18A, MYO18B, MYO1C, MYO1D, MYO1F, MYO1G, MYO3B, MYO7A, MYO9B, MYOC, MYOM1,
MYOM3, MYORG, MYRIP, MYT1, MYT1L, MZF1, N4BP1, N4BP3, NAA16, NAA40, NAA60, NAB1, NAB2, NABP1, NACC1, NACC2, NADK, NADSYN1, NAGS, NALF2, NAMPT, NANOS1, NAP1L1, NAPA, NAPRT,
NAPSA, NARS2, NAT14, NAT16, NAT9, NATD1, NAV1, NAV2, NBL1, NBN, NBPF1, NCALD, NCAM2, NCAN, NCAPH, NCAPH2, NCDN, NCLN, NCOA2, NCOA3, NCOA4, NCOR2, NCR2, NCR3, NCS1,
NDE1, NDFIP2, NDOR1, NDRG1, NDRG2, NDRG4, NDST2, NDUFAF2, NDUFB6, NDUFV2, NDUFV3, NEB, NECAB2, NECAB3, NECTIN1, NECTIN4, NEDD4, NEDD4L, NEDD9, NEK6, NELFA, NELFB, NELFE, NELL1, NENF,
NES, NETO1, NEU1, NEU4, NEURL1, NEURL4, NEUROD2, NEUROG1, NEUROG2, NFAM1, NFAT5, NFATC1, NFATC2, NFATC3, NFE2L1, NFE2L2, NFIA, NFIB, NFIC, NFIL3, NFIX, NFKB1, NFKBID, NFKBIE, NFRKB,
NFX1, NFXL1, NFYA, NFYB, NFYC, NGFR, NHEJ1, NHERF2, NHERF4, NHLH2, NHSL3, NIFK, NIN, NINJ1, NINL, NIP7, NIPAL1, NIPAL2, NIPAL3, NIPBL, NIPSNAP1, NISCH, NKAIN2, NKD1, NKD2,
NKIRAS2, NKPD1, NKTR, NKX2-5, NKX3-1, NKX3-2, NKX6-2, NLE1, NLGN3, NLRC5, NLRP6, NME3, NMNAT2, NOB1, NOC4L, NOCT, NOD2, NODAL, NOG, NOL11, NOL3, NOL6, NOM1, NOS1, NOS1AP,
NOS3, NOTCH1, NOTCH2, NOTCH3, NOTCH4, NOTUM, NOVA2, NOXA1, NPAS1, NPAS2, NPAS3, NPAS4, NPBWR1, NPBWR2, NPC1, NPC1L1, NPDC1, NPEPL1, NPHP3, NPHP4, NPHS1, NPM3, NPR1, NPR3, NPTN,
NPTX1, NPTX2, NPY4R, NQO1, NQO2, NR1D2, NR1H2, NR2C2AP, NR2F1, NR2F2, NR2F6, NR4A1, NR4A2, NR4A3, NR5A1, NR5A2, NR6A1, NRARP, NRBP1, NRBP2, NRCAM, NRG1, NRG2, NRG3, NRGN,
NRIP2, NRL, NRM, NRN1, NRROS, NRSN2, NRTN, NRXN1, NRXN2, NRXN3, NSD1, NSD2, NSD3, NSDHL, NSG2, NSMAF, NSMF, NT5C1A, NT5C2, NT5C3B, NT5DC2, NT5DC3, NT5E, NTAN1, NTF4,
NTM, NTN1, NTN3, NTNG1, NTNG2, NTRK3, NTSR1, NUAK1, NUAK2, NUB1, NUCB2, NUCKS1, NUCLEOLIN, NUDCD3, NUDT12, NUDT14, NUDT16L1, NUDT21, NUDT3, NUDT4, NUMA1, NUMB, NUMBL, NUP133, NUP153,
NUP160, NUP188, NUP210, NUP214, NUP54, NUP58, NUP93, NUTF2, NXN, NXNL1, NXPH3, NXPH4, NYAP1, OAF, OAZ1, OBP2A, OBSCN, OCA2, OCEL1, OGDHL, OGFOD3, OGFR, OGFRL1, OGG1, OLFM1,
OLFM2, OLFM3, OLFML2A, OLFML2B, OLFML3, OLIG1, OLIG2, OMA1, ONECUT2, OOSP2, OPCML, OPHN1, OPLAH, OPN4, OPRL1, OPTC, OR10C1, OR10H1, OR10Q1, OR12D2, OR13J1, OR51S1, ORAI1, ORAI2, ORC4,
ORC5, ORMDL3, OSBPL1A, OSBPL2, OSBPL6, OSBPL7, OSBPL8, OSCAR, OSGEP, OSGIN1, OSMR, OTOF, OTOS, OTUD4, OTUD5, OTUD6A, OTUD7A, OTX1, OVOL1, OXER1, OXSR1, P2RX6, P2RY4, P2RY6, P3H1,
P3H3, P3H4, P4HB, P4HTM, PABIR2, PABPC1, PABPC4, PACRG, PACS1, PACS2, PACSIN1, PACSIN2, PACSIN3, PADI2, PADI4, PAFAH1B2, PAK1, PAK4, PALD1, PALLD, PALM, PALM2AKAP2, PALS2, PANK2, PANK3,
PANK4, PANX2, PANX3, PAQR4, PAQR5, PAQR7, PAQR9, PARD3, PARD6B, PARK7, PARM1, PARN, PARP12, PARP6, PARP8, PARS2, PARVA, PATL1, PAWR, PAX5, PAX6, PAX7, PAX8, PAXIP1, PBX2,
PBX3, PBX4, PBXIP1, PC, PCBD1, PCBD2, PCBP1, PCBP2, PCBP3, PCCA, PCDH1, PCDH15, PCDH19, PCDH7, PCGF2, PCGF3, PCM1, PCNT, PCNX1, PCNX2, PCOLCE, PCP4, PCSK2, PCSK6, PCSK9,
PCYT2, PDAP1, PDCD1, PDCD10, PDCD6, PDCD7, PDE10A, PDE1A, PDE1C, PDE2A, PDE3A, PDE3B, PDE4A, PDE4C, PDE4DIP, PDE6B, PDE6G, PDE8B, PDE9A, PDGFA, PDGFB, PDGFD, PDGFRB, PDHA1, PDHB,
PDIA4, PDIA6, PDK2, PDK3, PDLIM1, PDLIM4, PDLIM7, PDP1, PDP2, PDPK1, PDPR, PDS5A, PDSS1, PDXK, PDZD2, PDZD4, PEA15, PEBP4, PELI2, PEMT, PEPD, PER1, PER2, PER3, PEX14,
PEX6, PEX7, PFDN2, PFKFB2, PFKFB3, PFKL, PFKP, PFN4, PGAM5, PGD, PGGHG, PGLYRP1, PGLYRP4, PGM1, PGM2, PGM3, PGPEP1, PGR, PGRMC2, PGS1, PHACTR1, PHACTR2, PHACTR3, PHETA1, PHF1,
PHF10, PHF13, PHF14, PHF19, PHF2, PHF21A, PHF21B, PHF23, PHGDH, PHIP, PHKA2, PHLDA1, PHLDA2, PHLDB1, PHLPP1, PHOSPHO1, PHOX2A, PHOX2B, PHPT1, PHRF1, PHTF1, PHYHIP, PI16, PI4KA, PIAS1,
PIAS4, PICALM, PID1, PIDD1, PIEZO1, PIEZO2, PIGG, PIGQ, PIGU, PIGV, PIK3C3, PIK3CD, PIK3CG, PIK3R2, PILRB, PIM1, PIM2, PIM3, PIMREG, PIN1, PINX1, PIP, PIP4K2B, PIP5K1C, PIP5KL1,
PISD, PITPNM1, PITPNM3, PITX1, PJA2, PKD1, PKD1L2, PKHD1, PKIG, PKMYT1, PKNOX1, PKNOX2, PKP1, PKP2, PKP3, PKP4, PLA2G12A, PLA2G15, PLAGL2, PLAUR, PLCD1, PLCG1, PLCG2, PLCH1, PLCH2,
PLD3, PLEC, PLEKHA4, PLEKHA6, PLEKHA7, PLEKHA8, PLEKHG1, PLEKHG2, PLEKHG3, PLEKHG4, PLEKHG4B, PLEKHG5, PLEKHH3, PLEKHJ1, PLEKHO1, PLEKHO2, PLIN3, PLIN5, PLK3, PLLP, PLOD1, PLOD3, PLXDC1, PLXNA1, PLXNA2,
PLXNA3, PLXNA4, PLXNC1, PLXND1, PMEPA1, PMF1, PMFBP1, PMM1, PNCK, PNKD, PNLIPRP2, PNMA3, PNMT, PNPLA1, PNPLA2, PNPLA5, PNPLA6, PNPLA7, PNPLA8, PNRC1, PNRC2, POC1B, PODNL1, PODXL, PODXL2,
POFUT1, POFUT2, POGK, POGZ, POLD1, POLE, POLE3, POLG, POLI, POLR1E, POLR2A, POLR2C, POLR2G, POLR2I, POLR3B, POLRMT, POM121, POMC, POMT1, POP7, POPDC3, POR, PORCN, POU2F2, POU2F3,
POU3F1, POU3F2, POU3F3, POU4F1, POU4F3, PPA1, PPARD, PPARG, PPARGC1B, PPAT, PPEF2, PPFIA1, PPFIA3, PPFIA4, PPFIBP2, PPIA, PPIE, PPIG, PPIH, PPIL1, PPIL2, PPL, PPM1B, PPM1E, PPM1F,
PPM1J, PPME1, PPP1CA, PPP1R11, PPP1R12A, PPP1R12C, PPP1R13L, PPP1R14B, PPP1R16A, PPP1R16B, PPP1R1B, PPP1R2, PPP1R21, PPP1R26, PPP1R27, PPP1R3F, PPP1R7, PPP1R9A, PPP1R9B, PPP2CB, PPP2R1B, PPP2R2A, PPP2R2C, PPP2R3A, PPP2R5A,
PPP2R5C, PPP2R5D, PPP3CA, PPP3CB, PPP3R1, PPP4C, PPP4R1L, PPP4R3A, PPP4R4, PPP6R1, PPP6R3, PPRC1, PPT2, PPY, PRAM1, PRAME, PRAP1, PRCC, PRCP, PRDM10, PRDM11, PRDM12, PRDM15, PRDM16, PRDM2,
PRDM8, PRDX1, PRDX2, PRDX5, PRDX6, PRELID2, PREX1, PREX2, PRG2, PRG3, PRIM2, PRIMA1, PRKAA1, PRKAA2, PRKACA, PRKAG2, PRKAR1A, PRKAR1B, PRKAR2B, PRKCA, PRKCB, PRKCD, PRKCE, PRKCG, PRKCI,
PRKCQ, PRKCSH, PRKCZ, PRKD3, PRKDC, PRKRA, PRKRIP1, PRM2, PRMT1, PRMT2, PRMT6, PROCA1, PROCR, PRODH, PROZ, PRP4K, PRPF18, PRPF3, PRPF39, PRPF40B, PRPF6, PRPH, PRPH2, PRPSAP1, PRPSAP2,
PRR14, PRR16, PRR19, PRR5, PRR7, PRRC2A, PRRG2, PRRT2, PRRT3, PRRX1, PRRX2, PRSS12, PRSS16, PRSS21, PRSS22, PRSS36, PRTN3, PRUNE1, PSD, PSD2, PSD4, PSEN2, PSIP1, PSKH1, PSKH2,
PSMB10, PSMB7, PSMC3, PSMG1, PTBP1, PTBP2, PTBP3, PTCD1, PTCH1, PTCH2, PTCHD1, PTCRA, PTDSS1, PTGDR, PTGDS, PTGER1, PTGER3, PTGES, PTGES2, PTH1R, PTHLH, PTK2, PTK2B, PTK7, PTMA,
PTMS, PTOV1, PTP4A1, PTP4A2, PTP4A3, PTPA, PTPN1, PTPN11, PTPN12, PTPN23, PTPN3, PTPN4, PTPN5, PTPN6, PTPRD, PTPRF, PTPRG, PTPRM, PTPRN2, PTPRS, PTPRT, PTPRU, PTTG1IP, PUF60, PUM3,
PURA, PURB, PURG, PUS1, PUS10, PUS3, PUS7L, PUSL1, PVR, PWP2, PWWP2B, PXDN, PXN, PYCR3, PYHIN1, PYM1, QKI, QPCTL, QRICH1, QRICH2, QSER1, QSOX1, QSOX2, QTGAL, QTMAN,
QTRT1, R3HDM2, RAB11FIP3, RAB11FIP4, RAB11FIP5, RAB12, RAB14, RAB19, RAB1A, RAB20, RAB23, RAB26, RAB2A, RAB2B, RAB31, RAB33B, RAB34, RAB35, RAB36, RAB3GAP1, RAB40B, RAB40C, RAB43, RAB5A, RAB6B,
RAB8A, RAB8B, RABEP1, RABGAP1L, RAC2, RACGAP1, RACK1, RAD23B, RAD50, RAD54L, RAD9A, RADIL, RAI14, RALA, RALB, RALBP1, RALGDS, RALGPS1, RALGPS2, RALY, RAMP3, RAN, RANBP1, RANBP10, RANBP3,
RANBP9, RAP1A, RAP1GAP, RAP2C, RAPGEF1, RAPGEF3, RAPGEF4, RAPGEF6, RAPGEFL1, RAPH1, RARA, RARG, RARRES2, RASA1, RASA2, RASA3, RASA4, RASAL1, RASGEF1A, RASGEF1B, RASGEF1C, RASGRF1, RASGRF2, RASGRP2, RASGRP4,
RASIP1, RASL10A, RASL10B, RASL11B, RASSF3, RASSF5, RASSF8, RAX, RAX2, RBBP7, RBCK1, RBFOX1, RBKS, RBL2, RBM14, RBM15, RBM25, RBM28, RBM38, RBM39, RBM45, RBM47, RBM6, RBM7, RBMS1,
RBMXL1, RBPJ, RBPJL, RBSN, RBX1, RCAN1, RCAN2, RCAN3, RCC1L, RCC2, RCCD1, RCOR1, RCOR2, RCOR3, RCSD1, RD3, RDH10, RDH13, RDH16, RECQL4, REEP1, REEP2, REEP3, REEP5, REL,
RELB, RELN, RELT, RENBP, REPIN1, REPS2, RERE, REST, RET, RETSAT, REV1, REV3L, REX1BD, REXO1, RFC1, RFC2, RFLNA, RFNG, RFTN1, RFX1, RFX2, RFX3, RFX4, RGCC, RGL2,
RGMA, RGS11, RGS12, RGS14, RGS16, RGS17, RGS19, RGS20, RGS3, RGS8, RGSL1, RHBDD2, RHBDF1, RHBDF2, RHBDL1, RHBDL2, RHBDL3, RHBG, RHCG, RHEB, RHOB, RHOC, RHOD, RHOG, RHOQ,
RHOT2, RHOV, RHPN1, RIC8A, RICTOR, RIF1, RILP, RILPL1, RIMBP2, RIMKLA, RIMKLB, RIMS1, RIMS3, RIMS4, RIN1, RIN3, RING1, RINL, RIOK3, RIPOR1, RLF, RNASEH1, RNASET2, RND2, RND3,
RNF11, RNF121, RNF126, RNF138, RNF139, RNF144A, RNF145, RNF157, RNF166, RNF182, RNF19A, RNF19B, RNF2, RNF208, RNF212, RNF213, RNF216, RNF24, RNF32, RNF38, RNF39, RNF40, RNF43, RNF44, RNH1,
RNMT, RNPEP, RNPEPL1, RNPS1, ROBO3, ROBO4, ROGDI, ROM1, ROPN1L, ROR1, ROR2, RORA, RORC, RPA3, RPAP3, RPH3AL, RPL10, RPL15, RPL18, RPL23A, RPL27A, RPL28, RPL29, RPL3, RPL38,
RPL3L, RPL8, RPLP2, RPRD1A, RPRML, RPS12, RPS2, RPS24, RPS5, RPS6KA1, RPS6KA2, RPS6KA3, RPS6KA4, RPS6KA5, RPS6KB2, RPS8, RPTOR, RPUSD1, RRAD, RRAGC, RRAS, RREB1, RRM2B, RRP1, RRP15,
RS1, RSAD1, RSBN1, RSBN1L, RSPH1, RSPH14, RSPH3, RSPO1, RSPO4, RSPRY1, RSU1, RTBDN, RTEL1, RTKN, RTN2, RTN3, RTN4, RTN4R, RTN4RL2, RTP5, RUFY1, RUFY2, RUNDC3B, RUNX1, RUNX2,
RUNX3, RUSC2, RUVBL2, RWDD3, RXFP3, RXRA, RXRB, RXRG, RYK, RYR1, RYR2, RYR3, S100A10, S100A13, S100A16, S100A3, S100A4, S100A5, S100A7P3, S100PBP, S1PR5, SACK1C, SACK1F, SACK1G, SACK1H,
SACS, SAFB2, SALL2, SALL3, SAMD1, SAMD10, SAMD11, SAMD13, SAMD14, SAMD8, SAMTOR, SANBR, SAP130, SAP30, SARM1, SARS1, SARS2, SART1, SASH1, SASS6, SBF2, SBK1, SBNO2, SBSN, SCAF1,
SCAF4, SCAMP2, SCAMP4, SCAP, SCARA3, SCARB1, SCARB2, SCARF1, SCARF2, SCCPDH, SCD, SCD5, SCFD2, SCGB1C1, SCGB3A1, SCHIP1, SCLY, SCMH1, SCN10A, SCN2B, SCN3B, SCN4A, SCN4B, SCN5A, SCN8A,
SCNN1B, SCNN1D, SCOC, SCP2, SCPEP1, SCRIB, SCRN1, SCRN2, SCRT1, SCRT2, SCTR, SCUBE1, SCUBE3, SCYL1, SCYL3, SDC1, SDC2, SDC3, SDC4, SDCBP, SDF2L1, SDF4, SDHA, SDHB, SDK1,
SDK2, SDR42E1, SDS, SEC11A, SEC13, SEC14L1, SEC14L2, SEC22B, SEC22C, SEC24B, SEC24D, SECTM1, SEH1L, SEL1L3, SELENBP1, SELENOM, SELENOW, SELP, SEMA3B, SEMA3C, SEMA3F, SEMA4A, SEMA4B, SEMA4C, SEMA4F,
SEMA5A, SEMA6B, SEMA6C, SENP6, SENP7, SENP8, SERAC1, SERBP1, SERGEF, SERHL2, SERPINA1, SERPINA13P, SERPINA5, SERPINB1, SERPINB9, SERPIND1, SERPINE1, SERPINH1, SERTAD1, SERTAD2, SERTAD3, SERTAD4, SESN2, SESN3, SET,
SETD1A, SETD3, SETX, SEZ6, SF1, SFMBT1, SFMBT2, SFPQ, SFRP1, SFXN3, SFXN5, SGCA, SGCB, SGCD, SGMS1, SGPL1, SGSH, SGTB, SH2B2, SH2B3, SH2D1B, SH2D2A, SH2D3C, SH2D4B, SH3BGR,
SH3BGRL, SH3BGRL3, SH3BP2, SH3BP5, SH3BP5L, SH3GL1, SH3GL3, SH3GLB2, SH3KBP1, SH3PXD2A, SH3PXD2B, SH3RF1, SH3TC1, SHANK1, SHANK2, SHARPIN, SHB, SHE, SHFL, SHH, SHISA4, SHKBP1, SHLD2, SHMT2, SHOX2,
SHROOM1, SHROOM2, SIAE, SIAH1, SIDT2, SIGIRR, SIGLEC10, SIGLEC5, SIK1, SIK2, SIK3, SIM2, SIN3A, SIN3B, SIPA1, SIPA1L3, SIRAL1, SIRPA, SIRT1, SIRT2, SIRT3, SIRT5, SIRT6, SIT1, SIVA1,
SIX1, SIX2, SIX3, SIX5, SKI, SKIDA1, SKIL, SKOR1, SKOR2, SKP1, SLAMF7, SLC11A1, SLC11A2, SLC12A2, SLC12A3, SLC12A4, SLC12A5, SLC12A7, SLC12A9, SLC14A2, SLC15A3, SLC16A1, SLC16A3, SLC16A5, SLC16A6,
SLC16A9, SLC17A5, SLC17A7, SLC17A8, SLC18A3, SLC19A1, SLC1A3, SLC1A4, SLC1A6, SLC1A7, SLC20A2, SLC22A1, SLC22A11, SLC22A12, SLC22A20P, SLC22A3, SLC22A4, SLC22A7, SLC23A1, SLC24A3, SLC24A4, SLC25A1, SLC25A13, SLC25A18, SLC25A25,
SLC25A26, SLC25A29, SLC25A34, SLC25A37, SLC25A39, SLC25A4, SLC25A42, SLC25A5, SLC25A51, SLC26A1, SLC26A10P, SLC26A2, SLC27A1, SLC27A5, SLC28A1, SLC29A1, SLC29A2, SLC29A4, SLC2A1, SLC2A10, SLC2A9, SLC30A1, SLC30A10, SLC30A3, SLC30A6,
SLC30A7, SLC32A1, SLC33A2, SLC34A3, SLC35A1, SLC35B1, SLC35B2, SLC35B4, SLC35E1, SLC35E3, SLC35E4, SLC35F3, SLC35F5, SLC36A1, SLC37A1, SLC37A2, SLC37A3, SLC37A4, SLC38A10, SLC38A12, SLC38A3, SLC38A7, SLC39A1, SLC39A13, SLC39A14,
SLC39A3, SLC39A4, SLC39A6, SLC39A8, SLC3A2, SLC43A1, SLC44A2, SLC44A5, SLC48A1, SLC49A3, SLC4A1, SLC4A2, SLC4A5, SLC50A1, SLC5A9, SLC60A1, SLC66A1, SLC6A11, SLC6A17, SLC6A18, SLC6A19, SLC6A3, SLC6A6, SLC6A9, SLC75A1,
SLC7A4, SLC7A5, SLC7A8, SLC7A9, SLC8A2, SLC8A3, SLC8B1, SLC9A1, SLC9A2, SLC9A3, SLC9A5, SLC9A8, SLC9C2, SLC9D1, SLCO2B1, SLCO4A1, SLCO5A1, SLIT2, SLIT3, SLITRK2, SLITRK3, SLX4, SMAD2, SMAD3, SMAD6,
SMAD7, SMAP2, SMARCC2, SMARCD2, SMARCD3, SMC5, SMCP, SMG9, SMIM15, SMO, SMOC2, SMPD1, SMPD3, SMPD4, SMTN, SMURF1, SMURF2, SMYD2, SMYD5, SNAI1, SNAI2, SNAI3, SNAP25, SNAP29, SNAPC2,
SNAPIN, SNCB, SND1, SNN, SNRNP70, SNRPA, SNRPA1, SNRPN, SNTB1, SNTB2, SNTG1, SNTG2, SNUPN, SNURF, SNX11, SNX12, SNX16, SNX20, SNX21, SNX25, SNX27, SNX4, SNX6, SNX8, SNX9,
SOAT1, SOBP, SOCS2, SOCS3, SOCS5, SOCS7, SOD1, SOHLH1, SORCS1, SORCS2, SORCS3, SORL1, SOS1, SOWAHC, SOX1, SOX12, SOX13, SOX18, SOX21, SOX4, SOX5, SOX7, SOX8, SOX9, SP1,
SP100, SP2, SP3, SP4, SP8, SPACA3, SPACA4, SPAG16, SPAG6, SPAG7, SPAG9, SPAST, SPATA12, SPATA13, SPATA19, SPATA6, SPATC1, SPCS2, SPDEF, SPECC1, SPEF2, SPG21, SPG7, SPHK1, SPI1,
SPIRE1, SPIRE2, SPMAP2, SPMIP8, SPN, SPOCD1, SPOCK1, SPON1, SPON2, SPPL2B, SPPL2C, SPRED1, SPRED2, SPRED3, SPRY2, SPRY4, SPSB1, SPSB3, SPTAN1, SPTB, SPTBN1, SPTBN2, SPTBN4, SPTBN5, SQLE,
SRC, SRCAP, SRCIN1, SRD5A1, SREBF2, SRF, SRI, SRMS, SRPK2, SRPRA, SRRM1, SRRM2, SRRM3, SRRT, SRSF11, SRSF6, SRSF9, SRXN1, SS18L1, SS18L2, SSB, SSBP2, SSBP3, SSBP4, SSC4D,
SSC5D, SSH1, SSH2, SSR1, SSTR3, SSTR5, SSU72, ST14, ST3GAL2, ST3GAL3, ST3GAL5, ST6GALNAC4, ST6GALNAC6, ST7, ST8SIA1, ST8SIA2, ST8SIA6, STAC2, STAC3, STAG2, STAG3, STAP2, STARD3, STARD4, STARD7,
STARD8, STAT1, STAT3, STAT5A, STAT5B, STAU1, STAU2, STEAP3, STEAP4, STIM1, STIM2, STK10, STK17A, STK24, STK26, STK3, STK32A, STK32B, STK32C, STK33, STK39, STK4, STK40, STMN1, STMN3,
STMN4, STON2, STRADA, STRIP1, STRIP2, STRN, STT3A, STUB1, STX10, STX17, STX18, STX1B, STX2, STX3, STX4, STX5, STX6, STXBP1, STXBP3, STYX, STYXL1, SUB1, SUFU, SULF1, SULF2,
SULT2B1, SUMO3, SUN1, SUN5, SURF2, SUSD3, SUSD4, SUSD6, SUZ12, SVIL, SWAP70, SYBU, SYCE1, SYCP2, SYDE1, SYMPK, SYN1, SYNC, SYNCRIP, SYNGAP1, SYNGR1, SYNGR3, SYNJ1, SYNJ2, SYNM,
SYNPO, SYPL1, SYT12, SYT14, SYT15, SYT2, SYT5, SYT6, SYT7, SZT2, TAB2, TAC1, TAC4, TACC1, TACC2, TACC3, TACR2, TACR3, TADA3, TAF1C, TAF4, TAF5L, TAF6, TAF6L, TAF8,
TAFA5, TAFAZZIN, TAGLN, TAGLN2, TAL1, TALDO1, TAMALIN, TANC1, TANK, TAOK2, TAOK3, TAP1, TAP2, TAPBP, TAS1R2, TAS1R3, TAS2R16, TAS2R40, TASP1, TBC1D1, TBC1D10A, TBC1D10C, TBC1D13, TBC1D14, TBC1D16,
TBC1D21, TBC1D22A, TBC1D22B, TBC1D24, TBC1D2B, TBC1D5, TBC1D9B, TBCC, TBCD, TBK1, TBKBP1, TBL1X, TBL1XR1, TBL2, TBL3, TBX1, TBX15, TBX2, TBX21, TBX3, TBX4, TBX5, TBXA2R, TBXAS1, TCAF1,
TCEA2, TCEA3, TCERG1, TCERG1L, TCF12, TCF19, TCF20, TCF25, TCF3, TCF4, TCF7, TCF7L1, TCF7L2, TCFL5, TCL6, TCP11L2, TDG, TDRD5, TDRD6, TDRD9, TDRKH, TEAD3, TECPR1, TECPR2, TECR,
TEKT2, TELO2, TENT4A, TENT5A, TENT5B, TENT5C, TERF2, TERF2IP, TERT, TESC, TESK1, TESK2, TESMIN, TEX14, TEX2, TEX261, TFAM, TFAP2D, TFAP2E, TFAP4, TFEB, TFR2, TGFB1, TGFB1I1, TGFBR1,
TGFBR3, TGFBRAP1, TGIF2, TGM2, TGM4, THAP12, THAP2, THAP7, THBS1, THBS2, THNSL1, THNSL2, THOC1, THOC6, THOC7, THOP1, THPO, THRA, THRAP3, THRB, THRSP, THSD4, THTPA, THUMPD3, THYN1,
TIAL1, TIAM1, TIE1, TIFA, TIGD2, TIGD3, TIMCC, TIMM44, TIMM8A, TIMP1, TIMP2, TINAGL1, TINCR, TIPE1, TIPE3, TJAP1, TJP1, TJP2, TK2, TKFC, TLCD1, TLCD3A, TLE2, TLE3, TLE5,
TLL2, TLNRD1, TLR5, TM6SF2, TM7SF2, TMC4, TMC6, TMC8, TMCC2, TMCC3, TMCO4, TMED1, TMED4, TMED9, TMEFF2, TMEM102, TMEM105, TMEM117, TMEM119, TMEM120A, TMEM121, TMEM121B, TMEM123, TMEM126A, TMEM130,
TMEM131L, TMEM132B, TMEM132E, TMEM134, TMEM141, TMEM143, TMEM145, TMEM14B, TMEM150A, TMEM151A, TMEM158, TMEM161A, TMEM161B, TMEM163, TMEM164, TMEM175, TMEM178A, TMEM179, TMEM18, TMEM200B, TMEM201, TMEM205, TMEM25, TMEM38A, TMEM39B,
TMEM41B, TMEM43, TMEM44, TMEM50B, TMEM52, TMEM60, TMEM63A, TMEM63B, TMEM63C, TMEM69, TMEM87B, TMEM9, TMEM91, TMEM92, TMEM94, TMEM97, TMEM9B, TMIE, TMPO, TMPRSS13, TMPRSS3, TMPRSS5, TMPRSS9, TMSB10, TMTC1,
TMUB1, TMX4, TNFAIP1, TNFAIP2, TNFAIP3, TNFRSF12A, TNFRSF13B, TNFRSF14, TNFRSF18, TNFRSF1A, TNFRSF1B, TNFRSF25, TNFRSF4, TNFRSF8, TNFSF9, TNIK, TNIP1, TNIP2, TNK2, TNNC2, TNNI1, TNNI2, TNNI3, TNNT1, TNNT2,
TNNT3, TNPO1, TNRC6B, TNS1, TNS2, TNS3, TNXB, TOLLIP, TOM1, TONSL, TOP1MT, TOP2B, TOP3B, TOP6BL, TOR1A, TOR1B, TOR3A, TOR4A, TOX, TP53BP2, TP53I13, TP53I3, TP53INP2, TP53RK, TP73,
TPCN1, TPCN2, TPM2, TPM4, TPPP, TPRA1, TPRG1L, TPSD1, TPT1, TPTE, TRA2A, TRA2B, TRADD, TRAF1, TRAF2, TRAF3, TRAF5, TRAF7, TRAM1, TRAM2, TRAP1, TRAPPC10, TRAPPC12, TRAPPC2L, TRAPPC3,
TRAPPC4, TRAPPC5, TRAPPC6A, TRAPPC8, TRAPPC9, TRARG1, TRERF1, TRH, TRIB1, TRIB2, TRIB3, TRIM11, TRIM13, TRIM15, TRIM2, TRIM24, TRIM26, TRIM27, TRIM28, TRIM29, TRIM3, TRIM36, TRIM37, TRIM39, TRIM41,
TRIM44, TRIM45, TRIM47, TRIM58, TRIM62, TRIM63, TRIM67, TRIM7, TRIM71, TRIM72, TRIO, TRIOBP, TRIP10, TRIP13, TRIP6, TRMT1, TRMT10B, TRMT61B, TRNAU1AP, TRPM2, TRPM5, TRPM6, TRPM7, TRPV3, TRPV6,
TRRAP, TRUB2, TSC1, TSC2, TSC22D1, TSC22D2, TSC22D3, TSC22D4, TSEN54, TSGA10, TSGA10IP, TSKS, TSKU, TSN, TSNARE1, TSNAXIP1, TSPAN1, TSPAN10, TSPAN12, TSPAN13, TSPAN17, TSPAN33, TSPAN4, TSPAN5, TSPOAP1,
TSPYL1, TSSK2, TSSK3, TTBK1, TTC12, TTC16, TTC22, TTC3, TTC33, TTC4, TTC7A, TTC7B, TTC9B, TTC9C, TTF2, TTI1, TTL, TTLL10, TTLL11, TTLL12, TTLL7, TTLL9, TTYH1, TTYH2, TTYH3,
TUB, TUBA1A, TUBB, TUBB2A, TUBB2B, TUBB3, TUBB4B, TUBB6, TUBGCP2, TUFM, TULP4, TUSC3, TUT4, TUT7, TVP23C, TWIST1, TWSG1, TXLNA, TXN, TXNDC16, TXNDC5, TXNRD2, TYK2, TYMP, TYMS,
TYR, U2AF1, U2AF2, UAP1, UAP1L1, UBA2, UBAC1, UBALD1, UBAP2, UBASH3A, UBASH3B, UBC, UBE2B, UBE2D2, UBE2E1, UBE2E2, UBE2E3, UBE2G2, UBE2H, UBE2I, UBE2J2, UBE2L3, UBE2L6, UBE2M, UBE2O,
UBE2Q1, UBE2Q2, UBE2R2, UBE2S, UBE2V2, UBE2W, UBE2Z, UBE3B, UBFD1, UBL4A, UBL4B, UBP1, UBR2, UBR5, UBTD2, UBTF, UBXN1, UBXN11, UBXN6, UCHL3, UCK1, UCKL1, UFD1, UGCG, UGT1A10,
UGT2B4, UGT2B7, UHRF1, UIMC1, ULK1, UMODL1, UNC13D, UNC45A, UNC45B, UNC5A, UNC5B, UNC79, UNC93B1, UNKL, UPB1, UPF2, UPF3A, UPK3B, UPP2, URGCP, USE1, USF2, USH1G, USP1, USP10,
USP11, USP12, USP2, USP20, USP21, USP25, USP28, USP3, USP32, USP34, USP36, USP37, USP38, USP44, USP49, USP5, USP51, USP7, USP9X, UST, UTF1, UTP14A, UTP3, UTS2R, UVRAG,
UVSSA, UXS1, VAC14, VAMP2, VAMP3, VAMP4, VANGL1, VANGL2, VAPA, VARS1, VASH2, VASN, VASP, VAT1, VAV2, VAV3, VAX2, VCAN, VCL, VDAC1, VEGFA, VEGFB, VGF, VGLL4, VILL,
VIPR2, VKORC1L1, VPREB1, VPS13B, VPS13D, VPS26A, VPS26C, VPS28, VPS35, VPS37C, VPS37D, VPS45, VPS4A, VPS52, VPS54, VTCN1, VTI1A, VWA1, VWA3B, VWA5A, VWA5B1, VWC2, VWCE, WARS1, WASF2,
WASH2P, WASH3P, WASL, WBP2, WBP4, WDFY2, WDFY3, WDHD1, WDR1, WDR13, WDR18, WDR20, WDR25, WDR26, WDR27, WDR37, WDR4, WDR41, WDR45B, WDR48, WDR5, WDR59, WDR6, WDR62, WDR86,
WDR88, WDR90, WDR97, WDSUB1, WDTC1, WFDC1, WFDC2, WFIKKN1, WFS1, WHRN, WIPF1, WIPI1, WNK1, WNK2, WNK4, WNT1, WNT10A, WNT11, WNT16, WNT2B, WNT3, WNT3A, WNT4, WNT7A, WNT7B,
WNT9A, WRAP73, WRNIP1, WSB2, WSCD1, WT1, WWC1, WWOX, WWP2, XAB2, XIRP1, XKR4, XKR6, XKR7, XPO1, XPO5, XPO6, XPR1, XRCC1, XRCC2, XRCC3, XRN2, XTBD1, XYLT1, XYLT2,
YAF2, YBX1, YES1, YIF1A, YIF1B, YIPF2, YIPF3, YPEL1, YPEL2, YPEL3, YPEL4, YPEL5, YTHDF1, YTHDF2, YWHAB, YWHAG, YWHAH, YWHAQ, YWHAZ, YY1, ZAN, ZAP70, ZAR1, ZBED4, ZBTB10,
ZBTB12, ZBTB14, ZBTB16, ZBTB17, ZBTB18, ZBTB2, ZBTB20, ZBTB22, ZBTB3, ZBTB37, ZBTB39, ZBTB43, ZBTB47, ZBTB6, ZBTB7A, ZBTB7B, ZBTB9, ZC3H12A, ZC3H14, ZC3H15, ZC3H18, ZC3H18-DT, ZC3H3, ZC3HAV1, ZCCHC12,
ZCCHC14, ZCCHC9, ZDHHC1, ZDHHC11, ZDHHC12, ZDHHC14, ZDHHC17, ZDHHC18, ZDHHC19, ZDHHC2, ZDHHC7, ZDHHC8, ZDHHC9, ZEB1, ZEB2, ZFAND2A, ZFAND3, ZFAND4, ZFAT, ZFC3H1, ZFHX3, ZFHX4, ZFP1, ZFP36, ZFP36L1,
ZFP36L2, ZFP41, ZFP69, ZFP69B, ZFPM1, ZFPM2, ZFR, ZFTRAF1, ZFYVE27, ZFYVE28, ZGPAT, ZHX1, ZHX2, ZIC2, ZIC5, ZKSCAN5, ZMAT3, ZMAT4, ZMIZ1, ZMIZ2, ZMPSTE24, ZMYM1, ZMYM2, ZMYM4, ZMYM6,
ZNF10, ZNF107, ZNF114, ZNF140, ZNF142, ZNF148, ZNF16, ZNF160, ZNF169, ZNF174, ZNF189, ZNF200, ZNF202, ZNF205, ZNF207, ZNF212, ZNF213, ZNF215, ZNF219, ZNF22, ZNF23, ZNF236, ZNF239, ZNF24, ZNF250,
ZNF26, ZNF271P, ZNF276, ZNF280A, ZNF280B, ZNF280C, ZNF282, ZNF284, ZNF318, ZNF319, ZNF321P, ZNF322, ZNF335, ZNF33A, ZNF33B, ZNF354B, ZNF358, ZNF362, ZNF366, ZNF367, ZNF385A, ZNF385B, ZNF395, ZNF398, ZNF408,
ZNF414, ZNF423, ZNF432, ZNF436, ZNF444, ZNF445, ZNF467, ZNF48, ZNF480, ZNF488, ZNF500, ZNF503, ZNF510, ZNF511, ZNF512B, ZNF514, ZNF517, ZNF518B, ZNF521, ZNF524, ZNF557, ZNF558, ZNF565, ZNF571, ZNF574,
ZNF575, ZNF579, ZNF580, ZNF584, ZNF585B, ZNF592, ZNF595, ZNF605, ZNF606, ZNF608, ZNF618, ZNF624, ZNF628, ZNF641, ZNF652, ZNF653, ZNF667, ZNF672, ZNF683, ZNF691, ZNF704, ZNF706, ZNF707, ZNF710, ZNF718,
ZNF74, ZNF746, ZNF747, ZNF764, ZNF768, ZNF771, ZNF775, ZNF777, ZNF780A, ZNF783, ZNF784, ZNF786, ZNF789, ZNF800, ZNF804A, ZNF804B, ZNFX1, ZNRF1, ZNRF2, ZP1, ZP4, ZSCAN10, ZSCAN9, ZSWIM4, ZXDC,
ZYG11B, ZYX, ZZZ3
